Factor: PBX3 (PBX homeobox 3) (part 4 of 4)
Species: Homo sapiens
Database: GTRD 20.06
Method: at least one ChIP-seq meta-cluster of the factor in the promoter, -1000 to +100 bp from the transcription start site

Bound genes, continued:
MED18 TRAFD1 PRRX2-AS1 IRX5 TMEM244 SDK2 ENSG00000229766 FMNL2 RPS29 TRIP12 Z98885.3 TFAP2A KRTAP4-2 KLHL13 SRRD PPDPF LINC02056 SYCP2 ACVR1B STIL RALGDS YAE1-DT SERPINB7 ENSG00000170919 THG1L
SPIRE1 PRMT2 SYNE2 ENSG00000237637 EDEM1 TSPOAP1 KLHDC10 ATP6V0A2 ENSG00000229694 SPDYA ANAPC15 WDR87 ENSG00000273015 RAB5A CLUL1 FBLN2 TMEM70 INKA2 HCCS RAB5C RNA5SP382 ZNF273 PCM1 AC110767.1 SLC4A11
GATA3 POC5 LOC105372988 ZFX AC124067.2 NUP98 AK2 TSPAN1 OMA1 BYSL MRPL27 SPACA6 LATS2 AC005014.2 POLR3K FLYWCH1 DHX16 TRAPPC3L RPS24 ENSG00000231840 GPR78 ZNF654 DIXDC1 NONO FBXL2
FKBP6 DTWD1 MVB12A P2RY10 MARK4 AP001439.1 ENSG00000273184 ENSG00000278905 WTAP TOMM20L FDX2 EEF1B2 KDM7A GATA6 MYL6B AC004147.1 TSPAN12 FANCD2 SLC20A1 CAPNS1 DTNB ENSG00000233877 DPH1 APOOL CXCL3
PCDH10-DT LINC01931 MRPL12 AL390243.1 ENSG00000238224 LINC02898 RRP12 AC239868.3 C2orf92 AC084262.1 XYLB CRYM TRAF7 SYNPO COPS6 XPOT ZNF808 SLC25A16 ENSG00000262619 ELAC1 HEY1 BEX3 STPG1 LEMD1-AS1 ZBTB37
PSD DACH1 ATXN7 WRAP53 TUBGCP3 TKTL1 ZNF821 DTX4 ENSG00000254638 ENSG00000250629 UPF1 PSMB11 ENSG00000258627 RABL3 AL353622.2 PRKCZ DKK2-AS2 SNORD26 R3HDM2 SLF1 PROX1-AS1 FBXO27 AC037486.1 DELEC1 MCM5
SNCAIP ENSG00000236439 ST3GAL4 IRGQ C1orf159 C1orf174 EGFLAM DCUN1D2 SLC4A5 UBE4B ZBED5 WASHC5 CD70 JADE2 TMA16 DENND4B AC013762.1 ERICH1 ENSG00000256721 ENSG00000169093 ENSG00000256927 THOC2 SLC25A33 STIMATE RPL31P29
AC006146.1 LCMT2 ARHGEF11 UBE2A PHAF1 LIG4 BCL2A1 TNNI3 ENSG00000229858 USP5 YBX3 RPL7P17 LOC100506474 ITGA7 MIEF2 PRADC1 IVL SCGB1D1 ZNF622 ENSG00000250603 TAMM41 HJURP TUBGCP2 KIDINS220 SLC4A4
CIMAP1B SRFBP1 ISOC2 ZNF646 OXTR ZNF365 CT47C1 MRPL1 LRRFIP2 HIF1A SYNC NUBPL ODF2 PNP PLEKHA8 TLR3 LZTFL1 PEX19 HNRNPM MAP2K4P1 BAIAP2 ENSG00000257476 DDX19B RNU7-60P MAPRE3
AC108751.4 HDAC6 AC005828.4 FKBP10 CBFA2T2 SOX9 IFRD2 ERMARD NCKAP5L SCOC RPIA DPY19L2P2 SEC61G-DT SRRM2 ZNF503-AS1 SSR4 HNRNPD TRMT10A DNASE1L1 ENSG00000248626 SLC9A3-OT1 ZMYM2 CCDC121 CDKN2D BCL6
ZNF467 COLEC10 ENSG00000271215 TNFRSF19 TMEM39A ENSG00000213904 CIC AP3S2 TGIF2 CTDSP1 SLC25A26 TUBA4B WBP2NL AC017116.1 SUMO3 ABT1 DENR MRPL51 DNAJC12 ACOX3 ZNF81 LINC00973 TMEM63B ARPC5L FAM193A
FANCG CD79A SLC39A3 ATXN1 CLDND1-AS1 HOXA10-HOXA9 CDH2 CNR1 ING4 TMTC4 LRRC47 REXO2 ATP10D NDP THAP8 AP001172.2 TRNP1 METTL25 TRIP10 EPHA7 ANKRD28 ZFAND1 SVOPL AC092279.1 AC022706.1
ARAP1 AKTIP LY6E TAF5L MDN1 KIF11 TPGS2 MTERF3 ANXA1 PSMC5 FBXO31 DCTN5 MAGOHB ENSG00000240875 ENSG00000283580 AC079610.1 CNOT12 ENSG00000273541 HTRA2 PLEKHG5 LINC00513 NPR3 ENSG00000231170 STING1 HRAT17
AC107074.1 TBL1XR1 ENSG00000183514 CGREF1 JAKMIP1 FAT4 MAPKBP1 LOC100420083 CIPC MIR3160-2 TIAM2 NUDT19 RUSC1 CEBPB-AS1 SMAGP ZNF106 DTL RCN1 ARFGEF2 ENSG00000231799 PARD6G-AS1 PPP1R12B RMDN1 DLEC1 ZNF430
MIR3137 PNPLA4 KPNB1-DT TNFAIP2 OR5BC1P BAZ2B NUFIP2 IFT57 RUVBL1 FAN1 ARL16 TVP23A CMAHP TRMT1L POLR2J PRMT2IP AL357793.1 ARSG AL354919.2 MCUR1 AL159972.1 EDEM2 STAT3 FLOT1 PATL1
VPS41 GJA1 ZNF493 ENSG00000257624 MMP10 PTPN1 RPL9P24 HM13-AS1 MAPK14 NUDT9 AMN1 PDZPH1P Telomerase-vert DPY19L3 FCGRT ASAH2B CRYL1 AL138831.2 DCTD DNAJC25 MIR103A2 TIGD1 MKNK2 ENSG00000249085 FAM167A
CFAP96 ZDHHC17 ENSG00000249271 SERHL EPM2A-DT MTMR12 TMEM117 ENSG00000267280 FDPSP9 ENSG00000226036 LY6S-AS1 YPEL3-DT LINC01483 TRPC4AP XKR9 TMEM170A TBCD ZNF726 ENSG00000253779 SSR1P2 ENSG00000260927 FBRS AOC1 AC005100.1 NIFK-AS1
U2AF2 ENSG00000105793 TPRG1 PTOV1 RNVU1-21 PSMB10 SUGP2 ENSG00000268186 PSMA1 ENSG00000260342 SFPQ RPL19 CELSR2 TATDN3 LINC00839 RN7SL473P LAPTM5 DDHD2 LINC-PINT BIRC2 UBE2D3 IGHVII-44-2 AC023137.1 ALPK2 KLHDC9
PIGG SLC1A5 TLNRD1 AC009522.1 GNAS RPS5 AC007347.1 MED25 FBXO8 LUZP1 EIF5B MIA2 TAGLN2 SERPINB8 SNRPB ENSG00000256237 IGLV3-27 SMAD5 ENSG00000259372 ENSG00000238063 ENSG00000259378 COPB2 ENSG00000226659 PPOX IL26
DKC1 PTPDC1 PRMT9 ENSG00000246263 ENSG00000227248 ACTN3 NCAPD2 PAIP2B LOC107984643 AC120024.1 ENSG00000244627 ENSG00000186854 PCBP4 FRG1 LOC105371773 CHD3 CAVIN1 SLC75A1 MAGOH SELENOH ENSG00000255121 LOC105373418 CMAS ENSG00000229291 MIR6802
LSM5 SCAMP3 AC109347.2 STARD13 LINC01359 ADGRG1 AL138963.1 AC091045.1 RUMY1 ARF4 AL358933.1 RPS27L MAML3 TMC6 AC005779.2 RCN2 CHERP STAT2 AC004449.1 FAABTP PYURF KIF7 ZNF184 ECH1 TMPPE
C15orf62 ZNF687-AS1 TMEM216 CANX CKAP2-DT SFI1 IGFBP7 SNORA70 AC007637.1 WDR20 AC026688.2 TOR1AIP2 CD2BP2 PLEC ENSG00000253630 GOLIM4 MSH5-SAPCD1 RPL21P18 WDR81 CERS6 TARS3 ZNF66 HMGN1 ARPP21 KRTAP21-3
TBC1D15 TSPYL2 OSBPL8 SLU7 APEX1 LINC01787 LAT2 CNPY1 GSTO2 C3orf86P SRA1 RNA5SP60 SPN SYDE2 ENSG00000274547 CCDC157 RIIAD1 TERC ENSG00000280295 SLC52A2 PSMG1 LINC01095 ENSG00000269307 PSMC1 LINC00707
PNCK KBTBD6 FANK1 EIF2AK3 LOC127814295 TFRC PSME2 NTAQ1 AC009159.2 ENSG00000283623 AC092958.2 CSRNP3 GSKIP AC012313.7 ZNF704 TRABD-AS1 HEXA ENSG00000235943 CLRN1 LINC03126 PLEKHA5 ETS1 MIR6068 ENSG00000270859 PPM1G
C5orf22 NBAS ENSG00000230530 MAP3K4 ENSG00000248275 RNU6-89P MIR550B2 BARHL1 ZCCHC24 HAVCR2 USP35 PRRC2C SPAG4 ENSG00000259319 RNY1P5 ENSG00000260156 CDH18 ATP6V1E1 OVOS2P ZNF296 LINC00242 TKT HPF1 WDTC1 NUP58
PDK1 SPECC1-DT RNU6-1149P AL138885.2 SDF4 FCRLA ELAVL3 ENOPH1 ZW10 RNU6-863P RAF1 SLC30A6-DT SPATA13 CPM VPS11 CFAP36 PRDM15 AC027644.3 AL008635.1 RN7SKP110 BOD1L1 ENSG00000279446 EPS15L1 TGILR AL031666.3
LOC101928093 KBTBD11-AS1 AIMP1 LRRC45 CCT7 ENSG00000215452 ACY1 CCDC102B MCPH1 DELE1 ALG10B ESCO1 ZNF324B SALL4 ENSG00000251999 CBX4 WDR19 TTLL12 HSPB7 TEDC2 ENSG00000241143 L3MBTL2 ENSG00000251535 MRTFB ZNF761
VPS52 FNDC3A MEIS1 ITPR1 RNU6-335P ENSG00000218596 DNAJC3 AC093010.2 MSLNL PACS2 ENSG00000251011 FILIP1L NFE2L1 UFSP1 PELP1 NDUFAF8 ENSG00000264148 LINC02356 ENSG00000272556 METAP1D CLP1 RPL4 CSNK1D H2AC17 MIS18BP1
WRAP73 SPIN4 INTS6-AS1 ETAA1 KCNK1 MOSPD1 MED19 SPATA6 STIMATE-MUSTN1 MTMR9 ACOX2 LRRC53 ARHGEF37 LINC02090 TRAJ35 THAP6 ENSG00000254027 S100PBP SGK2 ALKBH1 GUK1 MAN1A1 AC087257.1 C9orf72 ENSG00000156273
SAT1-DT PEX12 RBM4 RGS10 PGAM2 STT3B ENSG00000261202 ENSG00000255147 ADNP2 ASPM KIAA0232 H3C4 SNX29 ZBTB20 ZNF792 RN7SL434P BCL11A ROBO4 WDR62 PDE1A ZNF8-ERVK3-1 ZNF408 COX14 QTGAL FEM1C
ARHGAP19-SLIT1 HMGCL ITGA9-AS1 SEC23A CARD8-AS1 ENSG00000236200 KBTBD2 GULP1 AL161729.2 TRAPPC10 CACNB1 SNORA64 MRPS27 ZNF354A AC005614.1 MORF4L2 SETD2 PRAME-AS TNFSF9 MIR626 TNK2 NUCLEOLIN CABLES1 PPP2CB RAPGEF4
SIN3B FSTL4 STRIP1 ENSG00000217801 RPL7 VPS50 OTUB1 ZNF570 U2AF1L4 H2BC26 ENSG00000242735 FAM216A CCDC181 LOC101927661 POLD2 PLA2G5 EIF1AY RPL13AP20 NRAS MSTO1 CLPX ACTN1-DT SNORA21 JMJD7-PLA2G4B CPED1
AC092155.1 RSRC2 CDKL3 MRPS5 ENSG00000217078 ANP32B DHRS13 RETREG3 BCL2 LOC101928893 ENSG00000258503 SCAMP4 ARID1B CAST TAS1R1 CHCHD2 ABCA12 SMYD4 ENSG00000270313 TTYH3 ULBP2 PABPC1L NQO2-AS1 IKZF3 TAF7
AC004702.1 MYO1D SNORA14B SRRM3 PHF12 RPL26 PLA2G6 PCDHGC5 ENSG00000278973 SLC9B1 PEAR1 NME6 ENSG00000267653 ARHGEF17-AS1 MSANTD3 ITPR2 POPDC2 TXNL4A AC090844.2 RNU4-10P LOC105374780 DHX30 CHST15 AC053503.5 AMDHD2
TMEM242 PANK2 ENSG00000231369 ENSG00000219993 ZNF496 MINPP1 ENSG00000266978 CEBPA-DT MYL6 CYCS ZNF790 CEACAM21 SBK1 MIR17HG MDM4 COP1 POP4 PSMD2 ENSG00000271216 ENSG00000255517 SNHG5 AL157392.5 ZNF670-ZNF695 LINC01363 TPTE2-AS1
C8orf48 ZNF709 TMEM14B MIR483 PARP10 PPP2R2C STEAP2 CCDC80 KRT8 ENSG00000283147 LRRC7 SYNRG ARMCX1 ENSG00000258101 LOC105371956 WARS1 ENSG00000260352 ENSG00000233902 CHST2 SLC27A2 AGAP3 RTP3 PRRX1 C12orf57 SRP68P3
HMMR PTH2R RGS9 ZDHHC16 ETNK1-DT FNDC5 ENSG00000278952 MIGA2 GLUL ZNF609 MPDZ ENSG00000276991 SLC1A4 SBNO1 ASB5 EIF3K CDC20 C17orf100 HILPDA-AS1 SARNP LINC01619 IL4I1 RN7SKP123 AL360268.2 ENSG00000240050
LINC01667 AL365295.1 LOC101927793 ENSG00000250159 APOBEC3D ANAPC16 CRMP1 ZNF540 GATA3-AS1 SOX5 CTNNB1 BIN1 TMEM143 PCNX4-DT XRCC3 EIF3F DAPK3 ARHGEF38-IT1 KLHL25P1 EIF2B1 SGK1 MEX3C DNAJC8 FOXL1 EDC4
AL132801.1 KRT80 G2E3 TJP1 LRRC14 NELFA PPIE ELAPOR2 AP000786.1 PCGF5 ENSG00000214900 BATF PIGX WDR4 RNU6-380P SLC35A2 MIR5690 VEGFA AL135905.1 IL18R1 CSGALNACT1-AS1 THUMPD3-AS1 GTPBP3 ZNF649 GTPBP6
DPP8 RABGAP1L-AS1 AF213884.3 RNU6-859P ENSG00000254678 LOC124900316 BRI3BP AC015849.2 ELF2 LINC01778 VSIG10 ZNF892 DVL2 MT-TN ZNF705A ABTB2 LRTM1 GRB2 GNB2 ENSG00000279660 CXCR3 AC004156.1 LINC01711 DEPDC7 DERL2
LINC01444 AC009654.1 ENSG00000253882 SREK1IP1 H4C2 DDX50 GPBP1 SPAG5 ZNF257 CASP2 TANK MIR4733HG ENSG00000230309 WSB1 PRSS53 ENSG00000225975 ENSG00000255400 PHLDB1 NAPA SYMPK AL445471.2 FTO PPP2R5E ENSG00000242759 DHFR2
ENSG00000280400 HK2-DT HNRNPAB GATC PCNX4 PPP2R2A PARN IFIT3 LOC101929470 GUSBP5 TK2 BRMS1 GK LINC03152 PTPN13 KIF23-AS1 MYBL2 TEX15 HNRNPK SNORD46 ADGRV1 PDCD2L AC093117.1 DDX11 CRK
RIC8B STAP2 ENSG00000262879 PDE6D ENSG00000241690 ENSG00000230710 GGT7 LOC101927557 LOC105370489 NDRG1 ARHGEF7 TIGIT USP10 GNAS-AS1 ST7-AS1 TDRKH AHNAK AC009269.5 GSTA4 TCF7L2 ENSG00000268015 GRN DNAL4 ZGPAT AC090607.5
ENSG00000225063 ENSG00000267561 EYA1 KLHL3 STARD9 CHTF8 AC110058.1 HDIP1 PBX1 TRAJ7 PMS1 CDKN2B C3orf18 AC069234.1 TOMM6 CCM2 AC104982.2 ENSG00000228536 MFAP5 ARL11 ENSG00000278896 KDM4A ENSG00000238242 FRS3 RFC4
ENSG00000279490 MIR4418 GNA15 LARS2 SPTLC1 UQCRQ INHBE RECQL5 EDNRA ARL2-SNX15 TACC1 FCHO1 SNORD74B AGBL1-AS1 C12orf42 EIF3G AC244034.2 PIK3R4 LRRC49 NUP93 SMIM14 MIR4470 MRPL21 GPX4 MACROD2
BMS1P4 BTBD3 BAK1 AC104393.1 ZNF20 HK1 HDDC3 OXCT1 SEC1P NKIRAS2 DIABLO UBE2N LOC124904332 PCYOX1L FAM151B-DT TRO TMEM14B-DT NBDY SHC1 GLG1 PFKFB3-AS1 LINC00578 MYSM1 P4HA1 SNHG3
CNOT8 SRP14 ENSG00000274430 AC016831.5 HCG22 GADD45B HIBADH OTX1 RPP25L UBQLN1 C9 TIAM1-AS1 CDCA8 SPG21 IFT74-AS1 LOC124904048 PODNL1 MRRF RPL36AL MIR153-1 NAA38 BTBD10 ADAMTS1 ATN1 ADGB-DT
LAMTOR2 UQCRC2 ST6GALNAC5 IGF2BP3 RAD17 ENSG00000238018 ARFIP1 SEMA3C CNPY3 MRPL15 LRRC37A3 GRK1 TAF6 SBDS EAF2 GCLM NPTN ENSG00000278451 ENSG00000279590 KAT7 MAGI3 TSTD1 ARHGAP19 AC092745.1 COQ3
PSMD7-DT METTL23 ENSG00000182257 ZNF316 ZAR1L ZNF92 DRC3 GABPB2 MTMR4 SIX1 DIO2 EPS8L1 ZEB1 DUSP6 AC110285.6 MICU2 CCDC81 ADGRF4 AC079790.1 MFN1 CLMP SENP8 DBIL5P SRP14P4 ENSG00000280233
GPALPP1 H1-9P TJAP1 AGO1 ATP6V0E2-AS1 ANTKMT GNE GTF2B LRRTM3 NHSL2 CASTOR3P UPRT PDCD2 EIF4A1 DNAJA4 SNRNP200 HNF4A COX8A ENSG00000227028 WFIKKN1 CDV3 RN7SKP11 DNAJC16 AL031281.2 DOK3
TCEAL7 LRR1 ENSG00000279137 KIAA0319 GSEC ENSG00000268790 SLF2 CTSD ENSG00000260729 TIGD6 LINC01413 STK3 TXLNA AC006058.3 NECAP1 UBXN1 EMB HOXA11 DCBLD2 ZNF593 ENSG00000228624 ENSG00000261635 SLC39A10 SLC27A1 TSEN2
ENSG00000276105 KLHL25 CCDC57 FOCAD-AS1 ENSG00000270714 ENSG00000270775 STARD8 PXDN RNFT2 MRPS26 CNKSR3 TBCCD1 GPNMB ZNF492 RPL31 THYN1 AL390816.1 PLEKHM3 S100A16 MYADM ENSG00000273571 CBR4 AC090948.2 ANXA2 MTMR3
TRIAP1 DNAJC1 LINC01298 ENSG00000182912 PRELID2 FAM161A SFMBT2 SPRED2 ATP6V1G2-DDX39B HIRIP3 ST8SIA1 LOC124900267 ARSK UBE2R2-AS1 BRWD1 LDLRAD3 TBC1D12 RNY4 MCM9 APOC2 PRLH FCAMR ENSG00000260828 ENSG00000275634 CENPA
AC074194.1 LINC00601 NKILA ETFB ASB6 ZFY PTPN7 TUT1 ENSG00000259669 AK5 UCMA LOC730338 SNU13 RN7SL3 IDH1 DIRC3 ABLIM2 AC007881.3 ENSG00000240163 RPRD1A PHF19 NPAS1 FBXO36 KMT5B CHAF1A
ENSG00000240708 WIZ MTFMT PRRC2B TTC23 TOB1-AS1 REEP6 FGGY ENSG00000255144 ENSG00000229666 PAF1 PSMD7 ZCCHC2 ZNF77 AC243773.2 ENSG00000259717 OVOL1-AS1 PWWP2A MMP16 NRG4 ZNF367 AP005131.2 TNRC6C COMMD6 DIPK1A
ZC3H12A RASSF5 MCC ENSG00000272721 F10 CCDC171 HBP1 RARS2 SMARCD2 ENSG00000227775 CCDC166 ENSG00000249069 SUGT1 NCK1-DT ENSG00000281010 ITIH3 MAP3K11 BMPR2 SMIM10L1 ADAMTS12 COXFA4L3 GSTO3P DNAAF5 ZBTB38 LRCH1
IFI27L1 DTD2 LINC01353 RNA5SP72 DLG1-AS1 SMDT1 MT-TV EPN2-AS1 FOCAD CFAP410 PTENP1 ENSG00000258571 ENSG00000230482 CDC42EP3 FLNC LINC00355 AMPD2 AC135050.5 ETV2 RNF11 ADAMTSL5 ENSG00000257680 APTX ZNF580 AC079384.1
CORIN-AS1 AC109597.2 SLC43A2 PLEKHH1 ADAMTS7P4 PDGFA AC084125.1 ZNF250 ARL8BP1 MICOS10-DT LOC729998 PDSS2 MGRN1 EHBP1 MED22 ENSG00000279257 EMC7 CPQ UQCRBP2 RNVU1-22 SPSB1 IFT52 ZNF671 MGLL GFM2
MIR3065 CHD4 SDHC ENSG00000272994 ENSG00000227110 LOXL2-AS1 F2RL2 AC022537.1 LFNG GCHFR LOC646548 AL358115.1 RPS10 TMEM134 GBF1 DSTYK AC025754.1 LOC124904890 UBQLN2 GRK6 BTBD19 MT-TK SMPD4 LMX1B-DT VGLL4
IRX3 JPT1 TDRKH-AS1 WDR75 RHEX TEN1 NR1H2 BEST3 UBB SNAI3-AS1 TCERG1 AC073389.1 BOLL ENSG00000279368 RNU6-951P NOLC1 KLF4 C4orf51 FLAD1 SUB1 RSPH4A ACO2 LPCAT4 LACTB NME7
ZNF264 GABRA2 WDR36 AC026726.1 ZNF385A BHLHE41 ENSG00000280671 ADAT2 RAPGEF2 ENSG00000272172 NUCB2 AP2B1 GPAM FMO4 NDUFA5 BRD1 MCM7 GPN1 BMP2K ENSG00000279781 HIVEP3 TRIM4 BAZ1B PCNX3 POLDIP3
ENSG00000279198 ENSG00000105889 PES1 ADPRM SP3 ZNF174 MYC STK11IP ENSG00000265946 AC010333.3 DCAKD ENSG00000271040 RNF168 RPL21P124 SLC33A1 MDGA1 HSF2BP SCAMP1-AS1 IMMT CSF1 THEMIS2 PRICKLE1 LOC124903629 NBR2 PPP4R3B-DT
TERF2 PMS2 ATR MAMDC4 AKIRIN1 BASP1 NORAD CLCN7 ETV1 HERC4 ENSG00000230695 SLC49A3 NMRAL1 ASH1L TCF7 CUTA DNAH12 PRPS1 LRRC2-AS1 PCCB SEPTIN7P9 SLC4A7 RPL7AP29 PAIP2 APOBEC3G
AP003174.1 DOLK PAQR4 TENT5A GLIPR1L2 GSTA3 LINC03008 LINC03002 TRAPPC8 ATOSA ZNF385B DNAH17 CENPP IGDCC4 PHLDA1 PLA2G4C DLEU2 SEC24A PRKAR1B-AS1 AL138916.2 LSM11 AC005912.2 ZNF519 AC115618.1 TNKS
H2AC4 ENSG00000252139 NEMP1 ATP5F1C DLEU7-AS1 DANCR ZNF438 SLC25A38 ENSG00000240790 RUBCNL ZNF490 AC109439.2 RPS18P7 PICK1 CLUH MIR3678 USP14 FAM241A MAT2A C18orf32 AC093865.1 ENSG00000271631 WASHC3 ENSG00000260475 PCDH15
ENSG00000235911 PXN TMEM243 MC3R ATP5PF UCHL3 CALCOCO1 SNORD54 MIR762HG TMEM204 EPS8 NFKB2 KLF2 MRPL18 VRTN CCDC124 AL133410.1 AC093424.1 ATAD3A TUBE1 MXRA8 EPSTI1 LRWD1 CTNNAL1 ENSG00000260669
LTAP1 NRP2 LMNTD1 ENSG00000201581 SGIP1 NUS1 TUBB8P7 MEOX1 NIFK SLC9D1 ENSG00000226968 C15orf61 BCL2L12 LINC03011 LOC105372143 AC026803.2 SH3RF1 PTCRA ENSG00000258457 LOC284788 USP54 CCNB2 DENND3 LPIN1 AC008063.2
SMAD1 SACK1D AL160291.1 METAP2 PBK PHF23 SLC25A44 RGS1 BISPR LINC02777 PKN2 YJU2B AC007991.3 VWA8 TADA2B CRAT37 COQ6 ILF3 GPR180 CGGBP1 LINC00473 KCNQ2 TEAD4 ANP32E PITPNB
AC021016.3 LOC124900535 NCAPH2 RNU6-316P SSR4P1 MED31 AC022154.1 GMNC CISTR ABCB10 TMEM94 MIR554 ODAPH PTPN6 HIRA CNTRL SMIM2-AS1 MED13 MBD1 MAP7D3 FBXL17 SOCS5 RBM48 MTRES1P1 LOC102723324
TSSC4 ENSG00000220804 LCT-AS1 USP36 ENSG00000177822 TACC3 IPPK CAPZA2 ENSG00000228639 AC016700.3 AC106789.1 AC068790.6 ENSG00000226200 PEMT AP2S1 SMARCAD1-DT RPN2 ASB16-AS1 SCAI LZTS1 KMT2C SLC25A20 HDAC7 LOC101928053 DUSP11
ZNF35 RNF125 PITPNC1 ENSG00000267140 ATF7 ENSG00000251675 PCDH7 ENSG00000214189 RUNX2 SEC14L1 NAB1 APPL1 FOXP1 RPS2 ENSG00000260000 MIR4466 FAM78A NMNAT2 MAP2K7 ING2-DT ENSG00000273784 MED21 RTEL1 MORC2-AS1 MTMR14
OTUD6B ENSG00000267322 SYCE3 SMIM29-AS1 AL136131.3 LRRC2 CDCA4 PIK3IP1 MIR4515 AGPAT5 FOXN3 GPSM2 TCEANC2 HAX1 TECR CLTCL1 MTRR PI4KA JOSD2 ZFP36L1 ENSG00000279799 STK40 CC2D1A CSAD HPS5
GABRA1 MYO1B KLHL8 TLE5 MT-TL2 CIRSR HSPB6 AC010327.5 MAFA IER5L TBCB PPP2R5C SLC40A1 SLC25A28 ZC3H10 HMGB1P23 NR2C2 HMOX1 GPN2 LINC03146 VLDLR AC104777.1 BEST1 RPAP2 ASH2L
TLX1 AC069079.1 AC010198.1 IRF2BP2 MMD ELAVL1 PACS1 SLC38A8 LRIG1 ENSG00000248101 OSGEPL1 SAMD10 NUMBL CALHM5 RNU6-1154P GGA2 ENSG00000273734 ENSG00000241146 RAD52 ENSG00000254791 MORC2 TMEM184B PHKG1 ENSG00000182621 ENSG00000231881
LRP6 DCAF6 AC027449.1 MIR3936 AC115102.1 ATP6AP1 NOP58 ENSG00000272647 MB ANAPC13 ALDH1A2 ENSG00000250299 RORA-AS1 MRPL39 EIF4G1 PHF21B MAP2K1 SYCP2L PCID2 PITPNA MIR4674 NAT14 CYB5D1 KIF14 ENSG00000130703
RTL3 AC073263.2 ENSG00000274655 KANSL1L KMT2E SLC26A6 MPHOSPH9 NAA60 CSPP1 RUBCN OR1AB1P COPS8 MARCHF7 GPR85 CHPF VWA5A ATAD5 ZNF626 GATAD1 ADAMTS6 FAM110B ATP8B1-AS1 LINC02424 PLAC1 NTNG2
SLC10A3 PAK4 DPAGT1 ENSG00000271278 FGL1 MAPK6-DT RND1 ENSG00000259348 KCNJ5-AS1 ENSG00000269145 ADCY7 AC112907.3 TBPL2 HSD17B7P2 ZNF287 SNRPD2 GMEB2 CIRBP ENSG00000270562 SAP25 ZEB2 LINC01506 ENSG00000258982 COQ4 ENSG00000267179
TMEM59 ABCA3 DYNLL1 CDCA2 MTX1 RNU4-9P RMDN3 PIK3R1 MSMO1 ENSG00000280388 HSPBP1 BCHE LINC01270 ASF1B GOT1 ENSG00000253677 CMTM6 B9D1 ENSG00000273137 MADD C8orf74 CIAO1 ATP1B3 DGKG APOL6
CLN5 BHLHE40 C8orf34 PEX1 TBC1D5 FAU NOVA1 ENSG00000204685 AC011891.2 PRPF18 CFL2 PCDH9-AS2 BAG3 ZNF321P AC008147.2 ENSG00000279689 SLC35G1 ENSG00000255330 ENSG00000258776 SYTL1 DACT3 GPR89P RNU6-1073P DENND5B ENSG00000224157
ATG9A GATA6-AS1 AC005332.1 LOC100421468 MTBP ENSG00000261717 SEPTIN7P2 TAF1B MRPL24 H2BC8 GINS1 MIR130AHG ENSG00000267239 SHKBP1 CXXC1 RPL13P5 KLHL41 HMGA1 TANC2 EYA4 CCDC175 GRIP2 ATP5MJ MICOS13 H1-10
MBNL1 WDR73 ENTR1 H2AC13 LINC02154 C10orf95-AS1 EXD3 TRCR1 MINK1 STX1A LARGE1 CASP3 POU3F2 ENSG00000245694 IGLV2-33 ENSG00000256407 ENSG00000244541 TMEM105 CPB2-AS1 TMEM198 UBC MIR3199-2 COMMD1 MOB3A NUDT15
BAHD1 H2BC10 ADSS1 ZNF304 ENKD1 BRICD5 GPBAR1 PSCA CIMAP3 NSA2 IPO13 ZNF256 MACIR SH3RF2 TAF9 YIF1A NEURL2 ENO1-AS1 ODAD3 MAPKAPK3 AC073283.2 ENSG00000271784 EHBP1L1 AC078850.2 FBXL20
ENSG00000278513 DNAAF8 AC104836.1 ZNF550 PPP1R35-AS1 MORF4L1 ATP2A3 SIM1 GTF3C2-AS2 FADS1 ENSG00000243802 AP000350.5 NELFE EFTUD2 RBMS2 RNF135 ZNF575 GCDH Z95114.4 KGD4 FO680682.1 ENSG00000279865 KIAA0319L MAP2 ZNF507
ENSG00000269476 PRMT5-DT RAB4A-AS1 WDR91 COQ10B KANK3 PNRC1-DT MIR6127 DISC1 BARD1 OCRL BCL2L2-PABPN1 MTMR10 PFN1 TULP4 DCDC1 CCDC50 ELOCP18 SCARA5 AIDA NRSN2-AS1 EXOSC6 ALG2 RPS24P12 HDHD5
ENSG00000231169 ANKS3 CREG1 CCDC30 B3GAT3 COX10 MIR6077 LINC01426 ENSG00000233483 SSMEM1 H3C11 ENSG00000252211 LINC01849 HYCC1 YTHDC1 XDH FAM222A CORO1C AC009806.1 CASP6 LYNX1 ENSG00000226856 ENSG00000273345 JUN USP1
DYNC1LI1 KCNIP2-AS1 TESC ARL6IP4 SPATC1L TAX1BP1-AS1 RP9 BTG2 ABCC5-AS1 AC022098.4 FARP2 MALSU1 SLC25A6 ATP2B1 MIS12 PFKFB4 MYO18A PMVK DHCR7-DT RAB22A SZT2 TK1 HCCS-DT RNF4 PIWIL2
ENSG00000231529 SYS1-DBNDD2 PSMD11 MLLT1 FAM131A AC124067.1 MYO10 ADNP ANXA13 AL136115.1 MVB12B C19orf38 RTN4RL1 AL031665.2 CDT1 RNU4-41P VPS18 STBD1 ATP6AP1-DT MPV17 SPAG7 REM2 RPL23AP79 NDST1 NUDT2
PPP1R3D PPP1R15B MIR3143 MRO TSLIG3C ZNF594 KIAA1328P1 RNF13 AOX1 RNU4-83P CRYZ SNHG33 H2AZ2-DT BMERB1 MCCD1 PHOX2B MIR3928 GREM2 SUOX PPP2R3C POLE3 C19orf44 USP20 FBXO10 GPAA1
MEF2A MAK DNAJC30 ZFYVE28 TP53BP2 INTU CPT1C MIR4276 AL133268.3 LMO4 POMP ENSG00000224367 TMEM45A TSPAN19 NET1 FAM221B ENSG00000280050 ATP7B AC090206.1 HNRNPH1 DUSP5 UGCG MTHFD1 VAMP1 KLHL17
GABRB3 TM4SF4 MRPS28 CCDC89 ARMCX5-GPRASP2 MTERF2 DMD PSMD6 ENSG00000279988 MUC12-AS1 DEGS1 PLCE1 STAM-DT POLR1B ENSG00000258957 MIR155HG CHD8 GLS PSMG4 APRT ABCG2 ENSG00000235083 ENSG00000245958 RSPH1-DT ERGIC1
GNA15-DT SAAL1 LCP2 ENSG00000111850 LNPK BECN1 SYTL3 FUT8 ENSG00000260005 LOC124903523 ZBTB7A ENSG00000253623 COX7CP3 YPEL2 ENSG00000152926 DCK CCT6P1 DNASE2 SUGT1-DT SAMHD1 STXBP5-AS1 AC092944.1 RPSAP43 GPC5 NIPBL
SNAP29 TMEM101 UBAP1 SLC66A2 PRR5L POLR2L MIR3913-1 NDUFA10 PHB2 ENSG00000262777 LOC101928525 RABEPK HCG15 FGD4 ENSG00000251504 CRAMP1 ENSG00000242154 PTPRO ANKRD54 LOC100130612 AL357673.2 INSIG2 CACNA1G MIR8053 STAMBP
LOC124900414 AC008750.5 LPXN ENSG00000279976 RPS28 AC090360.1 TRIM9 MTCP1 ENSG00000225760 SNX25 TRMT2A ENSG00000180867 ENSG00000256377 OGA PPM1L THY1 BLOC1S2 AC114401.1 TEPSIN ERI1 MIR194-1 CLIP1 ENSG00000258077 CDS1 ENSG00000272692
ACTA2-AS1 PXDC1 ENSG00000228169 AL355297.2 CDIP1 HAUS5-DT IPCEF1 SEC11A MPZL1 TICRR DPYD ENSG00000272921 SCFD1 STAT6 RMND5B AC092354.1 COPA ENSG00000229388 USF3 EXOC6B GTF2H1 CFAP299 CADM2 TSPAN16 HLCS-AS1
PAM16 CDKN2AIP RNU6-943P BBS1 SLC12A8 HCG25 DET1 ENSG00000223734 H2BC11 IQCC LOC124904522 CSTBP1 IMP4 CYP24A1 ARHGAP30 MNDA NIF3L1 MBD3 OLFML3 ZKSCAN5 FBN1 IGHMBP2 FBXL14 ESD ALDOC
C19orf25 KLHL27 ZNF767P ORC3 SLC6A12 TAF10 LCDR TCF12 CDKN2B-AS1 LUARIS MTSS1 ENSG00000270330 FGFR2 KIFAP3 ATXN2 LRRTM2 CD164 DHCR7 NRARP POLR3G OXLD1 TENT4A C21orf58 ZNF787 POLR2H
RING1 PTAR1 ACY3 ZSCAN5A DBNL KRAS ABR CACNB4 FDPS RBM4B RFX3 NOC2L GPHRA ZSWIM9 IKBKG POLR3C TRIM25 ENSG00000274500 ENSG00000267519 ESYT1 SWSAP1 DCP1A FAM117B AL592431.2 NR3C1
LINC01016 PRKAR1B GGCT AL049775.2 SPTAN1 ZNF680 CATSPER1 CCDC74A SPTBN4 ZNF425 TSPAN3 ZNF547 CAGE1 UGGT1 ZBTB25 CNPPD1 AC064801.1 DNAJC4 CUL1 VASP ENSG00000228485 MORN2 KIZ AC024267.6 ENSG00000106540
ENSG00000258754 TGFBI VCP FNDC3B LOC105374171 SEMA3D ENSG00000181097 SKIC8 RAB11FIP5 ACTBL2 MIR5695 GPATCH2L CSKMT TOR1A SLC3A2 ENSG00000255207 ENSG00000234076 STAMBPL1 ENSG00000279366 KIF13B FKTN HMGXB3 LINC00347 CEP192 TAX1BP1
WASHC2C ENSG00000273255 AC112503.2 SNHG21 ENSG00000141979 ARMCX4 CDK6-AS1 ENSG00000279430 ACP2 RAPGEF4-AS1 ROGDI SRRM2-AS1 ENSG00000133961 SMARCAL1 GRPEL1 IQCH LINC00957 ZBTB18 RPS12P5 FYN DYNLT2 FOXJ3 SAP30L-AS1 SLC9C2 RNU5B-1
ANKLE2 SLC25A25 CHI3L2 CAPS2 PNRC2 FSD1L R3HCC1 ENSG00000159216 NPIPB8 AL353651.1 TOMM5 RRP1 SMPD1 SUN2 LINC02593 LOC124902076 MFAP4 AOPEP PTPRE LINC02024 NCOA2 TUBB2A ENSG00000243193 EPDR1 EEFSEC
RNU6-433P CD46 LRIG3 CHILL1 LOC124902923 WEE1 ENSG00000283376 MFSD2A PDCD10 ZNF138 MT-TC NDUFB2-AS1 ENSG00000279048 CTR9 AC135782.3 ENSG00000275033 CPNE6 THBS2 MAFG ENSG00000163156 TAT-AS1 SNORD27 TLCD3B BBS12 ST6GALNAC6
TRIM32 NOTCH3 RBM39 DRC9 NCBP2AS2 RCAN2 GSTM4 GINM1 COX10-DT RBSN AC073050.1 RNF217-AS1 ENSG00000267199 SH2D6 NEPRO-AS1 ENSG00000196301 PARP4 LINC02303 LINC01549 STXBP1 SOCS2 ZNF548 IL11 ENSG00000264057 RBM45
AC104461.1 PDIA6 EPHA1 ZNF689 FAM239C OTUD3 FZD8 CCDC190 MAST2 WASHC4 EIF2B3 ENSG00000235813 SAXO1 HTD2 PPFIBP1 FEM1B ENSG00000255968 SLC25A19 CDKAL1 ARRDC3-AS1 ENSG00000216331 SLC61A1 IGHV4-28 ENSG00000276089 CP
RMP24 CCZ1 DYNC2I2 NKAP ITGB1 BAALC UHRF2 EXOSC9 STOML2 ZNF17 PPARD AC084398.2 ZNF691 LIFR RNF19A MRPL53 CNTNAP2 RSPH14 RRM1 POFUT4 ATP6V1B2 AC074286.1 ENSG00000267383 ENSG00000231793 C1D
ALDH5A1 ZYX ZFP3-DT SFT2D3 RBBP7 NCBP3 SLC44A2 RPS20P28 RNU6-800P MARCHF2 SEPTIN5 TXNDC9 HMGN3 7SK PIGN TUBG1 AC010325.2 LLGL1 MIR1245B UBL7 CYB561D2 SGO2 KLHL24 ERN1 ENSG00000229938
AC007953.1 OR10J6P RPL3 TSLIG3B AL358472.3 NR2F1-AS1 EGFLAM-AS5 ENSG00000280744 TLR1 ENSG00000228007 PIK3CD DLL4 ZNFX1 EPN2 EME1 TMSB4X PLEKHA7 BICRAL BANF1 MRPL34 AAR2 CFAP251 AC012676.1 ZNF440 AK6
ANKRD36 NIPA1 PRORP TBC1D23 DNMT1 ZNF555 PLAGL2 AF129075.2 CBFA2T3 PLAG1 CENPS MIDEAS GDA RITA1 RNF121 LINC02387 VCPKMT FRY MANCR AC099314.1 TMEM131 PGAM1P11 ELOVL6 ZNF274 COL8A1
TTC19 ENSG00000225938 RARB MTRF1 CNOT6L MIR4452 PRKACA AL031668.1 AGGF1 CD58 UIMC1 CSRNP2 RNF166 AC008897.2 PPP1CA DDAH1 FBH1 MAMLD1 UCN2 CLK2 JMJD1C ENSG00000241907 ENSG00000267321 ENSG00000256950 FABP5P3
CCDC107 SYNGR2 JRK GPR158 REPS1 GTF2I LINC01607 LOC105374971 NSD3 CTU2 ZC3H15 ICMT-DT RNF138 RALGPS1 SNX10-AS1 NUP50 ENSG00000226445 LINC03235 UBR3 ENSG00000270299 ENSG00000268975 CEP120 ENSG00000232202 CIAPIN1 TTC16
LOC101928924 SNUPN ENSG00000280122 RNU1-2 MAF EPHA3 WIPI2 ZSCAN30 ARSL TGIF1 ENSG00000256030 AL513122.2 INO80C FOXN3-AS1 HRH1 VANGL2 ENSG00000256514 NFAT5 PALM3 UBE2R2 NOSTRIN LDHB SCAT1 CREG2 AC097461.1
CAMK2B TMEM50A AP003059.2 LMF2 GALNT5 TUFT1 NOC4L CYB5R2 LTN1 EEF1AKMT1 TAF11 TGFBR1 KLHDC1 MSH2 RRP8 SUPV3L1 RINL COMMD3-BMI1 LPAL2 ENSG00000170409 LBHD1 MRM3 PPP3CA-DT GNL3L SAMTOR
NPTX1 DPH5 FHIT WASHC2FP ENC1 PHYH GLI2 AL160004.1 AP2A1 HMBOX1 ICA1L DNAAF11 ENSG00000233806 NDEL1 ARL2BP ZPR1 MAP1A GORASP2 ATP11C TRIB1 BNC2 PDCD6 ENSG00000213981 AL606970.1 MAZ
JARID2 SOCS3 PPP6R1 SNCB SNORD12C ZNF431 RERE LRIG2 SLC46A3 ATG12 HMGB1 AC121761.2 MAFB MYOM2 SGTA MEAF6 ENSG00000224614 HSD11B1L SEC31A GGNBP2 VWA7 TNFRSF12A LINC03122 AC010997.3 RAB2A
ATP6V0D1 HNRNPU TIMM9 CYLD HMG20A ANKRD22 UNC50 DLEU1-AS1 PCGF3 MIR548H3 ZKSCAN2-DT GRK4 GET3 ZNRF3-AS1 MTG2 ENSG00000253552 SF3B6 ANK1 ENSG00000253483 THNSL1 HEATR1 ARMH2 ENSG00000271430 TCEAL1 HP1BP3
ORAI3 ENSG00000232787 SPCS2 FRMD6-AS1 C15orf40 ZNF90 MAST4 AKR1E2 TNFAIP3 KRCC1 ADPGK-AS1 HSP90AB1 ROCK1 ACAD8 EPOR ENSG00000248092 CIB1 ARL8B STK32C CCNB3 ENSG00000213016 CCDC61 MBNL1-AS1 GRAMD2B DERA
RGS5 CREB3L4 ZNF813 UBXN6 TBPL1 ACAP3 YPEL3 ENSG00000260650 CLCC1 KHDRBS3 ZCCHC4 RABGAP1L AL357078.1 ZBED8L RNA5SP492 PEBP1 LINC01074 ARID5A AL672277.1 COQ9 FAM120AOS IFTAP IFI27L2 TRIM13 ENSG00000273537
SNORD45C PDE7B-AS1 RAB11B GOLPH3L MRPL30 AC015878.2 ENSG00000254064 PANO1 UNK ENSG00000262708 SERPINB11 LINC02410 RN7SKP253 OGFRL1 ILF3-DT ENSG00000269014 SREBF1 DCAF8 AL033384.2 AL645939.4 SNORD43 CD44-DT PLAA NUP155 NTRK1
HOXA4 LINC02615 RPL28 ENSG00000280987 TBC1D10B KIF17 TWF2-DT LINC00616 TCHP ATXN10 MREG KANK2 RPE DAB2IP ZNF320 LINC01964 BRWD3 RAB9A LRRC37A5P EGLN2 AKAP2 SF3A3 ENSG00000279520 ENSG00000263017 SNX12
ENSG00000249293 LINC02643 ENSG00000258773 PI4K2A YEATS2 CAMLG GLI3 ENSG00000267740 PSMD3 ENSG00000279036 PIK3CD-AS2 ENSG00000273432 ATP1B1 ENSG00000272741 ENSG00000258952 CLIC3 CELSR1 ANP32A AC005096.1 DOCK10 ENSG00000237352 ZNF18 B3GALT4 LINC00922 LIMK1
CACNB3 C6orf52 AGO4 ENSG00000279176 RORC CFAP263 TSN LMNA TLN2 AL034548.1 CENPC ENSG00000254131 GMPPA SSR3 ENSG00000215464 MAIP1 ENSG00000180389 SEPSECS NRXN1 RRAS2 BAIAP2-DT CALCRL ENSG00000233766 VNN2 PCDHA8
ZNF799 RAD51AP1 LOC124904642 EIF3E MRPL55 LUC7L FBRSL1 TMEM138 ENSG00000232104 AC068724.1 CAV1 RBL1 PEX2 RNU6-648P AL357054.4 MROH1 ISLR2 SPTY2D1 LGI1 HEY2-AS1 ENSG00000225885 MTIF3 ABCA15P PALB2 NLRX1
LINC01703 SMTN CDON SLC35B1 PLEKHA8P1 ATP6AP2 TMEM35B FOXRED1 PABPC1 STX18-AS1 GRID2IP CCDC198 TDO2 DHX29 RAB3A SLC2A8 NAB2 DR1 LETR1 PCED1A RNU2-2 KSR2 SLC71A1 ZDHHC24 OS9
SCRT2 NID1 LOC100422418 RPS26 RN7SL32P ABL2 DMXL1 GBP1 UXT-AS1 NOC3L AC091212.1 TTC39C C19orf81 RCC1 DOCK2 ZNF343 SPINK9 RPL24 AC016877.3 ENSG00000260498 SEC14L2 ZFP91 TRIM45 MSC-AS1 HYI
GHDC MTND6P13 GAD1 CDRT4 ENSG00000228432 PLXNA2 ASAP2 NEDD1 CMC1 GPR107 FJX1 SYT1 CYP4V2 MED8 RN7SKP107 ATP4A UBR2 ENSG00000263063 CREBRF ENSG00000262001 ENSG00000269998 ACADSB PRDM7 SH3D19 VPS13D
SNRNP70 AC131934.1 ENSG00000280453 WNT3 ENSG00000259279 ZNF510 CFAP69P1 ABCA7 IL40 TZMP1 NHEJ1 TPRN ENSG00000249572 FOSL2 MPV17L2 ATP9B TLR6 GPS2 LMO7 KDM1A ATP1A3 EOLA2-DT ENSG00000267598 CCT4 CSMD1
KHDRBS2 AC092720.1 SLAIN1 ENSG00000269352 NSUN6 LOC107984948 SCG2 MAML2 PTPN11 STON2 RNF44 ARHGAP32 MIR4519 HTR5A ENSG00000277599 HMGB3P18 BCL2L11 ARFGAP2 RND3 IL23A ERMAP ENSG00000254192 CMC2 RAMAC ENSG00000222439
P4HA3 TOX4 ZRSR2 C5AR1 TMUB1 ATL2 MAPDA RAP1A INHBA SNAP23 SRSF7 TATDN2 TENM2 ENSG00000263585 STARD5 RAB27A CLIP4 PQBP1 PMF1 USP15 MC5R ENSG00000258989 LAMP1 PTCD2 GOLPH3
SRRT USP2 SIRT2
